GO term: mannitol transmembrane transporter activity
Species: Arabidopsis thaliana
Database: Gene Ontology annotations
Description: Enables the transfer of mannitol from one side of a membrane to the other. Mannitol is the alditol derived from D-mannose by reduction of the aldehyde group.
Identifier: GO:0015575
Synonyms: mannitol permease activity
Parent terms: is a carbohydrate transmembrane transporter activity; is a polyol transmembrane transporter activity
Aspect: molecular function
Evidence codes: IDA direct assay

Genes annotated directly (1):
- PMT5 (polyol/monosaccharide transporter 5): enables, IDA PMID:15598803
